Armc2
Mus musculus, miEAA, miRTarBase mature

microRNAs (35):
mmu-let-7a-5p, mmu-let-7b-5p, mmu-let-7c-5p, mmu-let-7d-5p, mmu-let-7e-5p, mmu-let-7f-5p, mmu-let-7g-5p, mmu-let-7i-5p, mmu-miR-1198-5p, mmu-miR-140-5p, mmu-miR-185-5p, mmu-miR-1961, mmu-miR-1964-5p, mmu-miR-24-3p, mmu-miR-3079-3p, mmu-miR-3082-5p, mmu-miR-3106-5p, mmu-miR-329-3p, mmu-miR-3473a, mmu-miR-3473b, mmu-miR-362-3p, mmu-miR-376c-3p, mmu-miR-425-5p, mmu-miR-466f-3p, mmu-miR-466i-3p,
mmu-miR-466m-3p, mmu-miR-466o-3p, mmu-miR-489-3p, mmu-miR-5114, mmu-miR-669f-3p, mmu-miR-741-3p, mmu-miR-762, mmu-miR-876-3p, mmu-miR-882, mmu-miR-98-5p
